Organism: Homo sapiens
Source: ChEA3 tissue library, lung
Content: genes co-expressed with the factor in samples of this tissue

Co-expressed genes (300):
CYTIP, CCSER2, JMJD6, GNA13, FOXO1, NSMCE3, PTGER4, RHOH, SYTL3, WHRN, ZC3HAV1, RORA, SMAP2, RP11-61L23.2, PPP3CC, LRRC8C, SIAH2, PITPNC1, BTG1, PPP1R16B, BATF, RHBDD2, PLCL2, JAK1, USPL1,
ADORA2A, RASGRP1, CDC42SE2, GPBP1, ITPKB, CREM, UBE2D3, DUSP2, STK17A, TNFRSF1B, PNRC1, KLRB1, DEDD2, PBX4, PRDM1, UTS2, ZFP36L2, SLC7A5P2, RAB8B, ASTE1, FNBP1, FOXP1, UBC, DUSP10, RP5-1108M17.5,
MAP1LC3B2, CD40LG, RAC1P2, SARAF, FAM107B, RASSF5, RP11-46D6.4, DNAJB1, CREBRF, P2RY10, FYN, OXNAD1, CTLA4, PIK3IP1, AC074338.4, STAT5B, ALKBH5, RP4-800G7.3, HECA, ENO1P3, ITPRIPL1, MTND2P7, AC012314.19, KLHL28, SNAI3,
CIAO2AP1, RP11-285A15.1, CASP1P1, AC083760.1, RP11-421N10.1, ZNF736P8Y, RP5-1033K19.2, RP11-126D17.1, DPRXP7, TOMM22P5, MTCO1P43, BMAL1, RP11-58H15.3, RP11-511B23.4, RP11-218E15.1, MTATP6P14, RP11-684B20.1, AC125232.1, OR4A44P, RP11-346K17.3, TERF2IP, KRTAP19-11P, BRK1P2, RPS28P1, RPL37P21,
USP9YP35, RP13-577H12.3, RP4-700A9.1, CDC42P5, OR10Q2P, RP11-332E19.1, TCEA1P1, NDUFB2P1, CRYGGP, RP11-528A4.3, RPL30P9, GFI1, RP11-485B17.10, RP11-321E2.7, KRTAP19-8, AC132479.4, NIPA2P5, IL12RB2, TRBV19, TGIF2LY, RP11-651P23.4, OR8S21P, OR5AN1, RP11-119H12.1, POLR3KP1,
RP3-425C14.7, RP11-467J12.3, TRBJ1-1, H1-8, RP11-136I13.2, PRR32, RP1-180M12.1, FAM90A16, RP11-707M1.7, DEFB121, TAAR4P, ARL4C, CCNG2P1, IMMP1LP1, OR8H3, USP9YP14, KCNA3, CDRT15P10, DPPA5P2, CTC-451A6.5, MXI1, TSC22D3, SSX9P, OR5D3, TBC1D3P4,
PCMTD1P1, OR5AC2, CHST7, RFPL4AP7, SFPQP1, PIK3AP1, RP11-281O15.2, VCF1, RPS7P6, AC011515.2, AC006026.1, UBE2WP1, RP3-508D13.1, RANP7, OR4C4P, RP11-15D14.1, RAF1P1, PGAM1P1, MTND4P3, AL645728.1, HNRNPA3P13, CDY3P, CTD-2183H9.7, RBMY1A3P, RFTN1,
RP1-92C4.1, OR2H4P, CEACAMP4, RPUSD4, TRIM23, AC062016.1, KRTAP10-11, TOPORS, RP11-323C15.1, OR5D18, AC009237.5, AC008264.4, RPL30P3, RP11-144M17.1, RSBN1, RP11-578F21.2, RGPD8, RP11-294C11.10, CTC-436K13.4, RPS17P15, UBE2D3P1, RP11-747I9.1, STAT5A, PRKCH, ORAI1,
OR6Y1, CD96, CCNJP1, NOD2, ZNF394, IGLON5, RP3-378P9.2, LYPLA2P3, RBMY2TP, KRTAP4-3, LY9, DNAJB9, RP11-887P2.3, OR5J2, RP11-113D19.9, OR4A21P, SESN1, RP11-74D3.2, RP11-209D20.2, CTC-523E23.10, OR10A5, RP11-504E21.1, TUBB8P5, COPS8P3, BLTP3B,
IFNA21, PRAMEF11, SLC2A3, MAP3K3, CHPT1, AC093166.2, TRGJP1, RPL23AP38, FAM90A23, NACAP5, HBP1, TRIM53CP, KRTAP10-10, ZNF705CP, KMT2E, RP1-95L4.2, IL2RG, MED15P5, RP11-561N12.8, LCP1, RP11-231I13.2, RP11-592H6.3, CHST11, OR1F12P, HMGB1P30,
HERPUD2, CTC-320C6.1, DDX24, NFKB1, TAP1, RP11-386B1.1, RP11-349G13.3, P2RY8, OR7C1, TMEM167AP1, UHRF2, RGPD3, GOT1L1, CTD-2015B23.2, HILPDA, SIGLEC20P, CLEC2B, CTC-394G3.2, RETREG3, RP11-157L10.1, SAP30, CCNH, RP11-119H12.4, SERPINA13P, AL513412.1,
RP11-1072N2.2, AC019129.1, CD5, OR7E145P, OR8B12, SIK3, OR51F1, USP9YP13, CD7, PIK3R1, MYF6, RP11-347H15.1, RP13-619I2.2, BRD1, DDIT4, RP11-164N20.2, NFATC2, RP11-986E7.2, FBXL14, TRAV8-2, TGFBR3, AC069213.4, RP11-41L14.1, NLRP6, ARF6

Transcription factor: NR3C1 (nuclear receptor subfamily 3 group C member 1)
